TYW1
Homo sapiens, miEAA, NPInter mature

microRNAs (38):
hsa-miR-1179, hsa-miR-155-3p, hsa-miR-1915-3p, hsa-miR-1972, hsa-miR-19a-3p, hsa-miR-19b-1-5p, hsa-miR-19b-2-5p, hsa-miR-200c-3p, hsa-miR-219a-2-3p, hsa-miR-28-3p, hsa-miR-302a-3p, hsa-miR-302b-3p, hsa-miR-302c-3p, hsa-miR-302d-3p, hsa-miR-302e, hsa-miR-3143, hsa-miR-365a-3p, hsa-miR-369-3p, hsa-miR-372-3p, hsa-miR-374a-3p, hsa-miR-374b-3p, hsa-miR-379-3p, hsa-miR-384, hsa-miR-4271, hsa-miR-490-3p,
hsa-miR-516a-3p, hsa-miR-516b-3p, hsa-miR-520a-3p, hsa-miR-520d-3p, hsa-miR-544a, hsa-miR-545-3p, hsa-miR-550a-3p, hsa-miR-551b-3p, hsa-miR-577, hsa-miR-587, hsa-miR-628-3p, hsa-miR-647, hsa-miR-655-3p
